Erythroid cell, Fetal liver
Homo sapiens, CellMarker 2.0

Cell Ontology: CL:0000232
Papers: Efficient and precise single-cell reference atlas mapping with Symphony. Nature communications 2021 (PMID 34620862)
Tissue: Fetal liver
Condition: normal

Marker genes (1):
- HBB (hemoglobin subunit beta): experiment (PMID 34620862)
